Organism: Homo sapiens
Source: Harmonizome dataset DisGeNET Gene-Disease Associations
Set type: disease
Association: gene-disease associations curated from genetic association studies
Measurement: genetic association by data aggregation from genome-wide association and other genetic association studies

Genes (118):
ACE, ACR, AGT, ANP32B, BANF1, BPI, BTK, C5, C5AR1, CALCR, CCR5, CD226, CD28, CDK6, CEL, CIITA, CRP, CTLA4, CTSC, CTSK, CYCS, DEFB1, DEFB104A, DEFB104B, DEFB4A,
DEFB4B, DHX15, DPP4, ELANE, ETS1, F2RL1, FBL, FCGR3A, FCGR3B, FLNB, FOXP3, GBA3, GCA, GLA, GREM1, GYPA, HLA-A, HLA-DPA1, HLA-DPB1, HLA-DQA1, HLA-DRB1, HLA-DRB4, IFNG, IGH, IL10,
IL17A, IL1B, IL2, IL4, IL6, IRF5, KDM6B, KLRB1, KRT20, KRT3, LEPR, LOC102723407, LOC102724971, MAMLD1, MDM2, MIF, MIP, MMP2, MMP8, MMP9, MPO, MS4A1, NBN, NME1, NOD2,
NT5E, NXF1, PARP9, PDCD1, PLAT, PML, PNN, PPARGC1A, PRTN3, PTPN22, PTX3, RBM45, RING1, RXRB, S100A7, SEC14L2, SEMA6A, SERPINA1, SERPINA5, SERPINA6, SLC27A5, SMUG1, TGFB1, TGFB2, THBD,
TIMP1, TIMP3, TLR4, TLR9, TNF, TNFAIP3, TNFRSF18, TNFRSF1A, TNFRSF4, TNFSF11, TNFSF13, TNFSF13B, TNXB, TP53, TST, USO1, VCAM1, XCL1

Gene list: Granulomatosis With Polyangiitis
Link: https://www.disgenet.org/browser/0/1/0/C3495801
